Organism: Homo sapiens
Source: miEAA, GO Annotations indirect mature

microRNAs (178):
hsa-let-7b-5p hsa-miR-1-3p hsa-miR-106a-3p hsa-miR-106b-5p hsa-miR-1207-5p hsa-miR-122-5p hsa-miR-124-3p hsa-miR-1250-3p hsa-miR-125a-5p hsa-miR-125b-5p hsa-miR-1260b hsa-miR-128-3p hsa-miR-1303 hsa-miR-130a-3p hsa-miR-130b-3p hsa-miR-153-5p hsa-miR-155-5p hsa-miR-16-5p hsa-miR-17-5p hsa-miR-181a-5p hsa-miR-181b-5p hsa-miR-181c-5p hsa-miR-181d-5p hsa-miR-1827 hsa-miR-186-5p
hsa-miR-1910-3p hsa-miR-192-5p hsa-miR-193b-3p hsa-miR-204-3p hsa-miR-205-5p hsa-miR-20a-5p hsa-miR-20b-5p hsa-miR-21-5p hsa-miR-215-5p hsa-miR-216a-3p hsa-miR-217-5p hsa-miR-221-3p hsa-miR-222-3p hsa-miR-2467-3p hsa-miR-25-3p hsa-miR-2681-3p hsa-miR-26b-5p hsa-miR-296-3p hsa-miR-301a-3p hsa-miR-301b-3p hsa-miR-3117-5p hsa-miR-3126-5p hsa-miR-3127-3p hsa-miR-3135b hsa-miR-3156-5p
hsa-miR-3157-5p hsa-miR-3192-5p hsa-miR-32-5p hsa-miR-320a-3p hsa-miR-320e hsa-miR-331-3p hsa-miR-34a-5p hsa-miR-361-3p hsa-miR-3612 hsa-miR-3620-3p hsa-miR-363-3p hsa-miR-3650 hsa-miR-3666 hsa-miR-367-3p hsa-miR-3681-3p hsa-miR-3682-3p hsa-miR-3685 hsa-miR-371b-3p hsa-miR-374a-3p hsa-miR-375-3p hsa-miR-377-5p hsa-miR-383-5p hsa-miR-3911 hsa-miR-421 hsa-miR-425-3p
hsa-miR-4257 hsa-miR-4266 hsa-miR-4273 hsa-miR-4295 hsa-miR-4314 hsa-miR-4316 hsa-miR-4319 hsa-miR-4323 hsa-miR-4325 hsa-miR-4434 hsa-miR-4438 hsa-miR-449b-3p hsa-miR-4502 hsa-miR-450b-3p hsa-miR-4510 hsa-miR-4516 hsa-miR-451b hsa-miR-4536-5p hsa-miR-454-3p hsa-miR-455-3p hsa-miR-4646-5p hsa-miR-4677-5p hsa-miR-4690-3p hsa-miR-4695-5p hsa-miR-4696
hsa-miR-4713-3p hsa-miR-4729 hsa-miR-4732-3p hsa-miR-4742-3p hsa-miR-4763-3p hsa-miR-4772-5p hsa-miR-4780 hsa-miR-4797-5p hsa-miR-483-3p hsa-miR-484 hsa-miR-496 hsa-miR-500a-3p hsa-miR-501-3p hsa-miR-502-3p hsa-miR-504-3p hsa-miR-519d-3p hsa-miR-5584-5p hsa-miR-5685 hsa-miR-5690 hsa-miR-5696 hsa-miR-5703 hsa-miR-574-5p hsa-miR-575 hsa-miR-579-3p hsa-miR-6076
hsa-miR-6086 hsa-miR-6127 hsa-miR-6129 hsa-miR-6130 hsa-miR-6133 hsa-miR-615-3p hsa-miR-619-5p hsa-miR-638 hsa-miR-6499-3p hsa-miR-650 hsa-miR-6506-5p hsa-miR-6511a-5p hsa-miR-6516-5p hsa-miR-664b-3p hsa-miR-665 hsa-miR-6715a-3p hsa-miR-6729-3p hsa-miR-6730-3p hsa-miR-6739-3p hsa-miR-6741-3p hsa-miR-6746-5p hsa-miR-6756-3p hsa-miR-6771-5p hsa-miR-6797-3p hsa-miR-6804-3p
hsa-miR-6807-3p hsa-miR-6807-5p hsa-miR-6808-5p hsa-miR-6823-5p hsa-miR-6834-5p hsa-miR-6840-3p hsa-miR-6845-3p hsa-miR-6865-3p hsa-miR-6868-3p hsa-miR-6875-5p hsa-miR-6888-5p hsa-miR-6893-5p hsa-miR-7151-3p hsa-miR-7156-5p hsa-miR-7161-3p hsa-miR-759 hsa-miR-767-5p hsa-miR-769-3p hsa-miR-7703 hsa-miR-7847-3p hsa-miR-7977 hsa-miR-8070 hsa-miR-92a-3p hsa-miR-92b-3p hsa-miR-93-3p
hsa-miR-93-5p hsa-miR-940 hsa-miR-96-3p

microRNA set: condensin complex (GO:0000796)
